SMYD4 (Homo sapiens): relations recorded in MSigDB transcription factor motif sets

SMYD4 has its expression controlled by ARNT; MAX; MYC; SP1.